Organism: Homo sapiens
Source: ChEA3 tissue library, cervix
Content: genes co-expressed with the factor in samples of this tissue

Co-expressed genes (300):
PRR29, CDH15, DNAAF11, PSMD10P2, TXLNGY, FMO9P, KRT26, HMGB1P3, TTLL2, AC092569.2, RP4-765C7.2, MIA, DNAH3, RPL3P8, CTD-2062A1.2, RP11-445P17.5, AC005300.5, RPS4XP5, TATDN1P1, LYL1, FAM197Y3, RP11-358L22.2, TCERG1L, VWC2, TEKT2,
KRT8P25, CNGA1, SLC22A11, KLKP1, HNRNPA3P2, KARS1P3, MOG, RPL23AP19, DDX10P1, NDUFB4P3, GCSHP4, RP11-323C15.1, RPL34P3, RP13-313G19.2, ZNF733P, ELOCP22, TTC39DP, BEND7P1, ATP5MC1P3, NANOGP7, USP12PX, RP11-420K14.2, RPS6P21, RP11-32P22.1, AC005189.6,
RP11-157D18.2, NANOGP8, RP11-419L20.2, YWHAQP7, LRRC18, RP11-489M13.1, OR10V3P, TMSB4XP2, KCNH7, TRMT112P3, MROH7-TTC4, CD46P1, TDO2, EIF3LP1, SIGLEC12, TPM3P8, P2RX1, RP11-193E15.4, KCNA1, RP11-807C20.2, RP11-331G2.6, RP11-680H20.1, OR52K3P, FDPSP8, RP11-297L17.6,
PRSS30P, TXK, ANP32D, FCRL4, RP11-119H12.1, CLEC4M, S100Z, SUSD3, MINAR2, IPO7P1, ERV3-1, ASIC4, RP11-313E4.1, RP11-440K22.1, CCR3, GPR18, AC105342.1, RPL12P37, RP11-299H22.3, TRPM6, CCDC28A, ERMN, TMEM176A, FRMD1, RPLP1P6,
RUBCNL, MTND5P24, HYAL4, RPA4, CYCSP40, HAAO, H3-3B, AGBL4, RP11-568J23.1, ZNF157, NPY6RP, CTD-3105H18.14, C1orf141, AC007906.1, THAP5P1, LYVE1, ANXA13, CCN6, MIOX, RP11-631M6.3, FABP7, LURAP1, RPL23AP75, SDR16C6P, COQ7,
TP53AIP1, RPL6P2, RP4-576H24.2, ARG1, TRAT1, EVI2B, RP11-208P4.1, CCDC17, PPP1R17, BIN2, MNDA, CYB561D2, CTC-458A3.1, SRGN, EPHX4, SLC12A1, CSF3R, LST1, VN1R1, TRIM73, SPATA31C1, ZSCAN16, ZNF2, SFT2D3, GRK7,
RBMY2FP, SIDT1, DPEP2, MMP12, RPS7P15, CPPED1, AMZ2P1, FAM197Y7, TPM3P4, CACNA1F, CIDECP1, CXCR2, DEFA3, CTB-167G5.6, NMUR1, RESF1, RP11-730A19.5, HSCB, STKLD1, FOXH1, DNAI7, DHRS9, PRR27, KCNMB3, EXOC6,
GPR82, ANXA2P2, NAMPTP1, RP11-551L14.4, VNN2, CNEP1R1, CMTM2, ACP7, CCDC163, RGS2, PRAM1, RP11-762H8.2, NKPD1, BATF, CFAP221, FCER1A, ARL11, ARHGAP19-SLIT1, MED18, RP11-83A24.1, CTD-2547L16.3, OR13I1P, CASS4, TMEM71, RPL5P27,
TSPAN32, LRRC77P, RP11-583F2.1, ITK, RPSA2, NFE2, CLVS1, SNTG1, SELL, IRAG2, SAT1, MFNG, LIN7A, RPL23AP16, SULT1C2, SPRR2F, RPS18P6, ZNF215, CDH8, HMGB1P8, GRK3, UBXN2B, PLIN5, FAM193A, COQ10B,
PKD1L2, RP11-496H15.2, TRAF3IP3, BTBD19, PPBP, MSS51, SLC19A4P, LILRA5, NDST3, RP11-343H5.4, ERN2, PINLYP, RPS3AP41, ASZ1, IFNGR1, TRPM1, TATDN3, RP11-120B7.1, HMGN1P10, INGX, CMC1, RP11-209M4.1, HPGD, EPHB1, UBE2B,
HOPX, UTY, RNASET2, DNAJC28, ATG4C, APOA2, SLC26A8, CTC-539A10.7, ARL14EP, LILRB2, RPL3P12, RP11-128B16.5, RP11-444E17.6, QRICH2, TNNT2, PYHIN1, ELMOD1, MDH1B, CCDC158, TMEM169, ZNF396, OSM, AC096775.2, GCA, CD300A,
EFCAB10, AOC4P, SERPINB10, CLEC4A, RPS10P16, PDCL3, RP11-219I21.1, CXCL5, EAF2, CABP7, ACER1, FPR1, RPL29P25, TM2D1, RP3-334F4.2, LRRC34, IL23R, RPL7P25, IAPP, RPL34P18, ITGA10, CLEC2B, SIRPD, TPK1, SIRPB1

Transcription factor: RAX2 (retina and anterior neural fold homeobox 2)
